hsa-miR-324-3p
Homo sapiens, Harmonizome dataset MiRTarBase microRNA Targets

Link: http://mirtarbase.mbc.nctu.edu.tw/php/detail.php?mirtid=MIRT004682
Set type: microRNA
Association: target gene-microRNA associations from low-throughput or high-throughput microRNA targeting studies
Measurement: association by data aggregation

Genes (207):
ACACA, ACLY, ACOT7, ACTN4, AGFG2, ALDOA, AMD1, ANKRD27, ANXA11, AP2A1, APOLD1, APPL1, APRT, ARHGAP17, ARHGAP26, ARID1A, ARRDC4, ATP5F1B, ATP5IF1, ATXN2L, BAHD1, CACNA1I, CAPZB, CCND2, CCNF,
CCT6A, CD151, CDIP1, CDK5RAP2, CIZ1, COX7A2L, COX7C, CREBBP, CSNK1A1, CTNND1, CXXC1, CXXC5, DAZAP2, DCLRE1C, DDOST, DDX18, DERL2, DLST, DLX2, DUS2, DVL2, EBI3, EBP, EEF1A1, EEF2,
EIF3B, EIF3M, EIF4A3, FADS2, FASN, FAXC, FBXL2, FEN1, FKBP9, FOXRED1, FUBP1, FXR2, GAPDH, GNAS, GTF2H2, H1-2, H2AC14, H2BC12, HDHD5, HERC1, HEXIM1, HMGA1, HNRNPA0, HSP90AA1, HSPA1B,
HSPA8, HSPA9, HUWE1, IAH1, ID4, IFT38, IMPDH2, IQGAP1, ITCH, JADE1, KDELR2, KDM2B, KDM5C, KLHDC2, MAGI1, MAST4, MAT2A, MCM4, MCRS1, MCUB, MED15, MED24, MED25, MKNK2, MPRIP,
MSH6, MYH9, MYO6, NEK9, NFATC3, NFE2L1, NHP2, NOL12, NOLC1, NSRP1, NUDCD3, ODC1, PIKFYVE, PITPNM2, PKM, PKN3, PLEKHB2, PLEKHG2, PNMA2, POGZ, POLR2C, POU2F1, PPFIA1, PPIE, PPP1R10,
PRKAR1A, PRKCSH, PRRC2B, PRRC2C, PSAP, PSMD2, PTBP3, PTP4A1, PTPN14, PUM1, RAB11FIP1, RAB18, RAB7A, RACK1, RAD23A, RBM10, RBM26, RFC1, RPL10, RPL10A, RPL31, RPL35A, RPL4, RPLP0, RPLP1,
RPS3, RPS5, RPS8, RUVBL2, SACM1L, SAE1, SAP18, SBF1, SCYL1, SETDB1, SF3B3, SIX1, SLC1A5, SLC25A1, SLC25A39, SLC2A1, SMS, SON, SPRY1, SRF, SRRM2, ST3GAL2, STAT5B, STK16, STX16,
SUPT5H, SYNJ2, TACC3, TAPBP, TCTN1, TJP1, TMED9, TMX4, TNIP1, TNKS, TOMM40, TRAK1, TRIM65, TTLL12, TUBB, TUBG1, U2AF2, UBC, UBE2Z, UBE3B, UNC45B, VARS1, VOPP1, VPS18, VPS4A,
WDR46, WNT9B, XRCC6, ZMIZ2, ZNF23, ZNF432, ZSWIM6
